Organism: Drosophila melanogaster
Source: Gene Ontology annotations
Aspect: biological process
Further genes annotated only to more specific terms: 353
Evidence codes: IBA biological aspect of ancestor; IEA electronic annotation; IGI genetic interaction; IMP mutant phenotype; ISS sequence or structural similarity

Genes annotated directly (20):
- aos (argos): involved in, IMP PMID:16445904
- CG4766 (uncharacterized protein): involved in, ISS
- chn (charlatan): involved in, IMP PMID:16763555
- Egfr (Epidermal growth factor receptor): involved in, IMP PMID:14536058
- exd (extradenticle): involved in, IMP PMID:9450936; IEA
- eyg (eyegone): involved in, IMP PMID:12756177
- Gug (Grunge): involved in, IMP PMID:16445904
- hpo (hippo): involved in, IMP PMID:16949821
- hth (homothorax): involved in, IMP PMID:9450936; IBA; IEA
- mab-21 (mab-21): involved in, ISS
- mbl (muscleblind): involved in, IMP PMID:9334280
- mir-ban (bantam): involved in, IGI with hpo PMID:16949821
- Nup154 (Nucleoporin 154kD): involved in, IMP PMID:10511559
- Pcyt1 (Phosphocholine cytidylyltransferase 1): involved in, IMP PMID:14536058
- rdx (roadkill): involved in, IMP PMID:16740475
- sif (still life): involved in, IMP PMID:30290152
- Syn2 (Syntrophin-like 2): involved in, IMP PMID:19836389
- Traf4 (TNF-receptor-associated factor 4): involved in, IMP PMID:14585960
- trx (trithorax): involved in, IGI with Nup98-96 PMID:25310983; IMP PMID:25310983; IEA
- wds (will die slowly): involved in, IGI with Nup98-96 PMID:25310983

Genes annotated directly: involved in, IEA (6):
achi, vis, CG11617, trr, so, ara

GO term: eye development
The process whose specific outcome is the progression of the eye over time, from its formation to the mature structure. The eye is the organ of sight.
Identifier: GO:0001654
Parent terms: is a sensory organ development; part of visual system development
Child terms with annotated genes: eye morphogenesis (300); compound eye development (355); Bolwig's organ development (9)
